# MP_REPRODUCTIVE_SYSTEM_INFLAMMATION

Organism: Mus musculus
Source: MSigDB 2026.2.Mm, Mammalian Phenotype Ontology

local accumulation of fluid, plasma proteins, and leukocytes in any of the reproductive organs

Members (20):
Trp63 Kif1c Gt(ROSA)26Sor Wfdc15a Upk1a Htr3a Spag11a Abca1 Metrnl Pgr Epha1 Aire Ido1 Grem2 Tnfaip3 Sytl1 Relb Gata5 Slc33a1 Lhcgr

Exact source: MP:0002254
